GO0042475 odontogenesis of dentin containing tooth
Mus musculus, miEAA, miRWalk GO mature

microRNAs (53):
- mmu-miR-541-5p
- mmu-miR-217-5p
- mmu-miR-9-5p
- mmu-miR-182-5p
- mmu-miR-26b-5p
- mmu-miR-204-5p
- mmu-miR-15a-5p
- mmu-miR-20a-5p
- mmu-miR-133a-3p
- mmu-miR-135a-5p
- mmu-miR-211-5p
- mmu-miR-1a-3p
- mmu-miR-205-5p
- mmu-miR-362-5p
- mmu-miR-324-5p
- mmu-miR-106b-5p
- mmu-miR-466h-5p
- mmu-miR-223-3p
- mmu-miR-200a-3p
- mmu-let-7b-5p
- mmu-miR-338-3p
- mmu-miR-23a-3p
- mmu-mir-137
- mmu-miR-29b-3p
- mmu-miR-219a-5p
- mmu-miR-21a-5p
- mmu-miR-221-3p
- mmu-miR-26a-5p
- mmu-miR-326-3p
- mmu-miR-122-5p
- mmu-miR-10a-5p
- mmu-miR-31-5p
- mmu-miR-24-3p
- mmu-miR-7b-5p
- mmu-miR-503-5p
- mmu-miR-146a-5p
- mmu-miR-363-3p
- mmu-miR-203-3p
- mmu-miR-30c-5p
- mmu-miR-455-3p
- mmu-miR-34c-5p
- mmu-miR-124-3p
- mmu-miR-17-5p
- mmu-miR-92a-3p
- mmu-miR-19b-3p
- mmu-miR-324-3p
- mmu-miR-218-5p
- mmu-miR-210-3p
- mmu-miR-340-5p
- mmu-miR-425-5p
- mmu-miR-2861
- mmu-miR-125b-5p
- mmu-miR-34a-5p
